microRNA set: regulation of growth rate
Species: Homo sapiens
Database: miEAA, miRPathDB GO Biological process mature

microRNAs (6):
hsa-miR-144-3p hsa-miR-23b-3p hsa-miR-326 hsa-miR-9-5p hsa-miR-146a-5p hsa-miR-543
